InterPro Predicted Protein Domain Annotations
Organism: Homo sapiens
Source: Harmonizome
Protein domains predicted for gene products based on sequence similarity to known domain signatures

## Collagenase 3
Genes: MMP13

## Protein of unknown function DUF4619
Genes: CCDC198

## Rho GTPase-activating protein 26
Genes: ARHGAP26

## Pirin
Genes: PIR

## Peptidase S1A, polyserase-2
Genes: PRSS36

## Neurexin-3
Genes: NRXN3

## Protein of unknown function DUF4557
Genes: TERB2

## C5a anaphylatoxin chemotactic receptor 2
Genes: C5AR2

## Desmin
Genes: DES

## Aquaporin 11
Genes: AQP11

## Carbonic anhydrase 2
Genes: CA2

## Cohesin loading factor
Genes: MAU2

## Calcitonin
Genes: CALCA

## Amphiphysin, isoform 1
Genes: AMPH

## Peptidase C26
Genes: GGH

## Orotate phosphoribosyltransferase
Genes: UMPS

## Intraflagellar transport protein 81
Genes: IFT81

## Domain of unknown function DUF2233
Genes: NAGPA

## Teashirt homologue 2
Genes: TSHZ2

## Sec23/Sec24, helical domain
Genes: SEC23A, SEC23B, SEC24A, SEC24B, SEC24C, SEC24D

## Carbonic anhydrase, CA-VII
Genes: CA7

## CXC chemokine receptor 4
Genes: ACKR2, CXCR4

## PHM/PNGase F domain
Genes: DBH, MOXD1, PAM

## Galanin
Genes: GAL, GALP

## Urocortin II
Genes: UCN2

## Protein of unknown function DUF4574
Genes: UQCC3

## HnRNP-L/PTB/hephaestus splicing factor
Genes: HNRNPL, HNRNPLL, PTBP1, PTBP2, PTBP3

## Lamin
Genes: LMNB1, LMNB2

## Carbonic anhydrase, CA14
Genes: CA14

## Orexigenic neuropeptide QRFP/P518
Genes: QRFP

